# Neoplasm Metastasis (part 2 of 2)

Organism: Homo sapiens
Source: DisGeNET, all sources
Class: Neoplastic Process

Score below 0.1, mostly text-mined, continued:
PLA2G6 SORBS2 GPR65 PIK3R3 MMP23B MMP23A IKBKG BHLHE40 CDK10 DEGS1 DENR PLPP1 USO1 CADPS HSD17B6 NUMB MARCO GPAA1 TNFSF12 TNFSF9 RGS11 TNFRSF10C CFLAR PRP4K CPNE1
P4HA2 PLOD3 MAP3K14 SYT7 DIRAS3 DNAJA3 USP6 RGN INA PDLIM1 AIFM1 CCNE2 CBFA2T2 PDCD5 SLC6A5 EXO1 OSMR LRRFIP1 RAB11B CRLF1 GCNT3 DHRS3 RPS6KA5 CYTH3 S1PR2
CD83 LHX2 ITGBL1 PPIG NHERF1 ZFYVE9 LIPG QKI GSTO1 GGPS1 NAPSA ADAMTS2 KIF20B PRDX6 WTAP IER2 PITPNM1 NFE2L3 RIN1 ABCG1 RGS6 PPM1F SOCS5 SDC3 FAM53B
HERPUD1 DOCK4 SART3 SETD1A ARHGAP32 HDAC4 RASSF2 RNF144A RB1CC1 TRIM14 TLK1 TOX4 TELO2 CD302 ARHGAP25 WDR1 NR1H4 THOC1 HNRNPDL NR2E3 PDCD6 UBA2 ABCC5 PDIA6 AKAP9
PDZK1IP1 TENM1 ALYREF TRIB1 CD96 SF3B4 RAMP3 EFS DLEU1 CRISP3 TRIM22 CITED2 TUBA1B TUBB4B CPQ WFDC2 CFDP1 RBM14 MCRS1 TACC3 NXF1 CAP2 NCOA2 SEMA4B MYBBP1A
LAMTOR5 PROCR SLC34A2 MRPL28 IFITM2 TXNRD2 TRIM3 HEXIM1 SPAG5 RAD51AP1 CD226 DLL3 CLDN16 POLD3 STAG2 RAI2 FRS2 PGRMC1 TSPAN9 GADD45G EHD1 PRSS21 KCNQ1OT1 IMMT PIM2
UPK1A ADRM1 HHLA2 PTENP1 ANXA10 POLI KLK8 DDX20 RASSF8 PRAF2 PADI2 FILIP1L KLF12 SLCO2B1 ECD STK38 TUSC2 ITGA11 ZNF652 PLA2R1 FAIM2 PALLD PHLPP2 PPRC1 CDK19
RCOR1 KANK1 SIK2 ATP11A EXOC7 TRIM2 NEDD4L SYNE1 ZNF629 CRTC1 PPWD1 COTL1 NCS1 TARDBP ICMT CBX5 TSPAN12 TSPAN15 DAPK2 SH3BP1 HSPBP1 SH3BP4 SGK3 RAB38 OSBP2
TFIP11 KLK5 PART1 RCHY1 POT1 SIN3A RWDD3 KANK2 ATRNL1 CHD5 SETBP1 DNM3 KLK13 ZBTB20 PITPNC1 PHGDH FBXL5 PTTG3P PLEK2 INTS6 STEAP1 HBP1 NOX1 CACYBP PALD1
GLS2 PCDH17 CNTN6 RND1 PDLIM3 IGHV1-12 REM1 RGCC DBNL MACROD1 KLF15 NXT1 MYLIP TMOD3 REPIN1 GRHL1 PADI1 HUNK ERVW-1 PIK3R4 CHST11 GEMIN4 TAS2R13 TRAT1 LAP3
MLXIPL RMDN1 INSIG2 LINC00328 CKLF KCNK9 CHST15 UCHL5 TRPV2 COMMD10 SCARA3 RHCG DCDC2 LIMA1 ETV7 SCLY RAB14 RAB6B TRIM33 LSR PTRH2 RASD1 RAB23 CAB39 STK26
IL17D LRP1B PTOV1 CNTN5 ERRFI1 CYTL1 RETREG1 RBM47 EPB41L4B EGLN1 OTUD4 TRPM4 TRIT1 FNBP1L SEMA4C RNF125 PHIP PRPF38B RMDN3 RPRD1A RCBTB1 TRIM62 ADI1 QRSL1 LARP6
LIN7C SYNJ2BP HJURP ZNF331 HES6 SMPD3 MAML3 RBM38 SOX6 SYBU INTS8 URGCP LIMS2 CEP72 AGK PRR11 FOXJ2 WWC3 ARHGAP15 HDAC8 GSDMB ACSS2 CMAS AJAP1 LRRC8A
MMP26 TCIM PNO1 CHPT1 ADAMTS9 CIAPIN1 TWSG1 PLXDC1 SLURP1 ZMIZ1 SLC39A10 VANGL2 SMAGP REXO1 SLC12A5 ARRDC3 USP28 CHD8 METTL14 MARK4 SUGP1 SLAMF7 RAP2C SELENOK HIVEP3
ACE2 TRPV4 SENP2 ZNF350 AFAP1 HPSE2 BCORL1 PERP CDH23 NOD2 ERAP2 ROBO3 ARHGEF28 COP1 CDH22 CPEB1 SMURF2 TNS3 IL25 MARCHF7 GATM WNK2 ZBTB10 ASPSCR1 EFHD2
BIRC7 MCPH1 RHBDF2 CENPU SUV39H2 ZNF750 SHCBP1 VASH2 EHMT1 KDM8 DHDDS WLS NAA25 FRAS1 FER1L4 CMIP ZNF436 WNT5B ST6GALNAC5 SH3BGRL3 BCL2L12 CRISPLD2 RIOK1 ITCH ROPN1L
SPRTN TATDN1 ECRG4 MAML2 AFAP1L2 KDM2B HINT2 CBX2 LINC00467 GPAT3 RSPO3 MFSD2A TSPYL5 GFM1 TSLP PHLDB2 LINC00473 PYGO2 FMNL3 TRIM47 MTG1 SCGB3A1 CRB3 MILIP DNER
HNRNPLL ZFAND4 MYOCD ARHGAP18 SFXN1 EPSTI1 CDCA5 LARP4 BUD23 LACTB FBXO32 MMP21 CPXM2 TMEM45B CYCSP25 MSI2 B4GALNT2 TBC1D16 TIPE1 LINC00628 TSACC ZFP42 VPS37A AMER1 GPR119
CACUL1 APCDD1 LGALS16 ZNF569 PDIK1L RNF187 SATB2-AS1 RMDN2 LBX2-AS1 RNF38 PAQR3 SPINK13 AMOT AGR3 SPAAR FSIP1 C16orf82 TMPRSS6 B3GNT6 IMMP1L SPRED2 TRIM65 FOLH1B MPEG1 LTO1
HEPACAM MARCHF8 ADGRF5 JAZF1 SEMA3D BCL6B TAB3 ASPM MAGEA2B IFNL2 P4HA3 EWSAT1 CAVIN1 ZNF763 PHACTR2-AS1 RAB7B FFAR4 TMPRSS11A ABCB5 SBSN MIA3 AGRN SERPINA13P NANOGP8 SNHG17
ANXA2R FEZF1 USP17L9P MIR100HG GTF2H5 MIRLET7G MIR16-1 MIR208A MIR24-1 TNFSF12-TNFSF13 BLID XRCC6P5 MIR302C CISD2 MIR422A CT45A1 MIR410 MIR376B MIR492 MIR520A MIR500A MIR501 LINC00589 MIR484 LEF1-AS1
CERNA2 PHGR1 MIR539 MIR449B MIR561 MIR573 MIR576 MIR585 MIR588 MIR589 MIR599 MIR600 MIR608 MIR610 MIR623 MIR639 MIR641 MIR646 MIR661 SSX2B DEFA1B OPN1MW2 KRT8P3 OIP5-AS1 MIR671
MIR454 MIR769 MIR770 SNHG8 MIR298 MIR541 MIR877 MIR944 SLCO4A1-AS1 ZNF667-AS1 IQANK1 C20orf181 UBE2CP3 AGAP2-AS1 TRAP HEY MIR1225 TPT1-AS1 CASC11 GACAT2 TMEM238L MIR1247 MIR1296 MIR1269A MIR1204
MIR1228 MIR664A FTX NCRUPAR MIR4317 MIR3194 MIR3622A GAS5-AS1 LINC00963 MIR210HG PANTR1 CBR3-AS1 DSCAM-AS1 THORLNC GIHCG TTN-AS1 ADAMTS9-AS2 VIM-AS1 RBM14-RBM4 RPL17-C18orf32 MIR4766 MIR4443 MIR2682 MIR3978 MIR5100
HEIH MACC1-AS1 FOXD3-AS1 LINC01436 OPN1MW3 EPIST MIR6852 LINC01410 LINC01287 PCAT29 GACAT3 CNE-2 SNORD138 LNCARSR H3P9 NAT2 AAMP ABCA4 ACADS ASIC2 ACR ACO2 ACTA1 ACVR1 ADA
ADARB1 ADCY1 ADD3 ADH1A ADORA1 ADORA3 GRK2 AP2A1 AP2B1 AFM ACAN AHSG ALOX15B ALPL AMPD1 ANCR SLC25A5 ANXA2P2 ANXA11 NUDT2 APCS APLP1 AQP8 APOC3 SHROOM2
TRIM23 ARF4 RHOB RHOG ARHGAP5 ARHGAP6 ARRB2 ART3 ASAH1 ASGR1 ASIP ASNS ASPA SERPINC1 ZFHX3 ATOH1 ATP1A1 ATP2B1 ATP5F1E ATR BAK1 BBS2 BCHE BCL2L2 BCL3
BCL9 TNFRSF17 BDKRB1 BID BIK CXCR5 BMX BNIP3L BOK BST1 BTK C3 C5 GAS8-AS1 FMNL1 PTTG1IP CA1 CA3 CACNA1A CAD CALB2 CALML3 CALU CAMK2B CAMLG
CAPN3 CAPS CAST CASP1 CASP5 CASP6 CASP7 CASP10 RUNX1T1 CBFA2T3 CBL CBLB SERPINH1 CCKAR CCNA2 CCT6A CD1D CD2 CD3D CD4 CD5L CD8A CD22 TNFRSF8 CD33
CD37 ENTPD2 ENTPD3 CD58 CDK11B CDC25B CDC25C CDC34 CDH3 CDH9 CDH13 CDSN CEBPA CELP CETN2 CGA CGB3 CHD4 CHRNA3 CHRNA7 CKB ERCC8 CLCA1 CLCN4 TPP1
CLN3 CNN3 CNP COL4A2 COL4A5 COL4A6 COL6A2 COL6A3 COL12A1 COL15A1 COMT CORT COX5B COX6B1 CPB1 CPB2 CPD CPT1B CRAT CREM CRHBP CRHR1 CRHR2 CRY1 CRYZ
CSN2 CSNK1G2 CSNK1G3 CSNK2A2 CST2 CST5 CSTB CTAA1 CTSH CTSO CYB5A CYP1A2 CYP2A6 CYP2C8 CYP2E1 CYP4A11 CYP4B1 CYP17A1 DAB1 DAPK3 DBN1 DCK DCT DDC DDX1
DHX9 DDX10 DEFB1 DEFB4A CFD DHPS DIAPH2 DLX5 DLX6 DYNC1I1 DNTT DPAGT1 DRD1 DRG2 DSC1 DSG1 DSG2 DSPP SLC26A2 DUSP2 DUSP3 DUSP5 DUSP7 DUSP9 E2F5
E2F6 GPR183 S1PR3 EEF1D EFNA2 MEGF6 EHHADH SERPINB1 ELAVL3 ELF1 EMD EMX2 ENPEP EPB41 DMTN STOM EPHA7 STX2 EPS15 NR2F6 EYA4 ERH ERN1 ESRRB ETFA
EYA1 F2 F12 FABP1 FABP3 FANCD2 FAT1 FAT2 FCGR2A FCGR3A FCGR3B FCGRT FCN2 FDFT1 FDPS FDXR FGD1 FGF5 FGF11 FGF12 FGL1 FOXG1 FOXD1 FOXD4 FOXL1
FOXE1 FOXS1 FLT3 FMO5 FMOD FOLR1 FRK FRA16D CENPI FUCA1 FUT5 FYB1 IFI6 GAGE1 GABRP GAD1 GAGE7 GAP43 GATA1 GBP2 GCK GDI2 GFER GFI1 GFPT1
GHRH GHRHR CBLIF GLI3 GLUD1 GNA15 GNAI2 GNAI3 GNAS GNG7 GNRH2 GOLGA4 GP2 GPC1 GPLD1 GPR4 GPR12 UTS2R GPR18 GPR19 LPAR4 GPR34 GPR37 GRB14 GRIA4
GRM2 GRM3 GRM5 GRSF1 GSPT1 GSR GSTA1 GSTA4 GSTZ1 GTF2H2 GTF2H3 GTF2H4 GTF2I GUK1 GZMA GZMM H2AX H2AZ1 HSD17B10 HADHB HAL HDLBP UBE2K MNX1 HLA-DQA1
HLA-DRB1 HLA-DRB3 HMGB2 HMGN2 FOXA3 HNRNPAB HNRNPF HNRNPL HNRNPU HOXA@ HOXA3 HOXA4 HPCA HOXB1 HOXB2 HOXB3 HOXB5 HOXC13 HOXD1 HPD HPT ERAS HSD11B1 HSF2 DNAJA1
HSPA8 NDST1 HTR1D ICAM3 MRPL58 ID2 ID3 IDUA IFI16 IFIT1 IFN1@ IFNA7 IFNA10 IFNA14 IFNAR2 IGBP1 IGFBP1 IGHA2 IHH IL2RG IL7R IL9 IL10RA IL11RA IL12A
IL13RA1 IL15RA IL16 TNFRSF9 ILF2 ING2 INHBA INS INPP5A INPP5D INSRR IRF3 ITGAE ITGAX ITIH1 ITIH3 ITIH4 ITPKA JAK3 KCNA3 KCNJ1 KCNJ6 KCNK2 KCNMA1 KCNQ1
KIF3C KIF5B KIR2DL2 KIR2DL3 KIR2DL4 KIR3DL1 KLK1 KLK2 KLRD1 KIF11 KIF22 KPNB1 KPNA4 KRT5 KRT10 LAD1 LAG3 LAMA3 LAMC1 LCN1 LDHB LDLR LETM1 LHCGR LIG4
FADS1 LMNB1 LNPEP LORICRIN LPL LRPAP1 LTA CYP4F3 LTBR LTK LY6E LY75 LYN SH2D1A SMAD6 MAF MAGEA12 MAN1A1 MAN2A1 MAP1B MAP2 MAP4 MAPT MARK1 MAT2A
MAX MBD1 CD46 SMCP MEF2A MEF2D MEIS1 MAP3K1 RAB8A MEST MFAP3 MELTF SCGB2A1 MGAT3 MICB ATXN3 MAP3K9 NR3C2 TRPM1 ALDH6A1 MPL MPZ MYO1B MSRA MSX2
MT1E MT1H MT1M MT1X MT3 MTF1 NUDT1 MTHFD1 MT-ND6 MUC6 GADD45B MYH2 MYH6 MYH11 MYL4 MYL5 MYO1C MYO1E MYO7A MYO9B MYOG PPP1R12A PPP1R12B NAIP NUBP1
NCF2 NCK1 NDN NDP COXFA4 NDUFB6 NEDD8 NEFM NEUROG1 NFIX NFKBIA NFKBIB NHLH1 NHS NINJ1 NKX3-1 NNAT NMBR NQO2 NODAL NOP2 NPPC NPR1 NPY2R NRF1
NTF3 NR4A2 OMP OPA1 OPRD1 SIX6 ORM2 OSBP OVGP1 P2RX4 P2RY1 P4HA1 PAFAH1B2 PAH REG3A PARN PAX9 PC PCBP2 PCDHGC3 PCDH7 PCDH8 PCK2 PCM1 PCMT1
PCNT PCSK2 PDB1 PDC PDCD2 PDE3B PDE4A PDE4D SLC26A4 PDZK1 PF4V1 PFDN1 PFDN4 PFKP ABCB4 SLC25A3 PHKB SERPINA4 SERPINB6 SERPINB9 PIGR PIK3C3 PIP4K2A PITPNA PITX1
PKD3 PLA2G5 PLAT PLCB4 FXYD3 PLP2 PLXNB3 POLD1 POLH PON3 POU3F4 PPL PPM1B PPP1CB PPP1R3A PPP1R7 PPP1R10 PPP2CB PPP2R1A PPP2R2A PPP2R2C PPP3CA PPT1 PRB1 PRCC
PRH1 PRH2 PRKAB2 PRKAR2B PRKCD PRKCE PKN1 PKN2 MAPK13 MAP2K3 MAP2K6 PRPS2 PRSS2 TMPRSS15 PRTN3 PSMA5 PSMA7 PSMB9 PSMB10 PSMD8 PTGER4 PTPN7 PTPRB PTPRG PTPRM
PTPRR PTPRS PTPRZ1 PYCR1 ALDH18A1 PYGB PYGM RAB3A RAD9A RAD51C RAG1 RANBP1 RANGAP1 RAP2A RARG ARID4A KDM5A RBBP6 RBL2 RBP2 RCN1 PRPH2 RENBP REV3L RFC3
RGS2 RGS4 RHD RHEB RLN2 RMRP RNASEL BRD2 RNU1-4 RNY1 RORB RORC RPGR RPA1 RPL13 RPL39 RPLP1 RPS7 RPS12 RPS15 RPS19 RPS27 RPS27A RRAD CLIP1
RXRB RYR2 SAG ACSM3 SALL2 SALL1 MAPK12 SARS1 TSPAN31 SBF1 ATXN7 SCN5A SCNN1B CCL17 SDC4 SDF2 SEMG1 TRA2B SFTPB SFTPC SGCG SH3BGRL ITSN1 SH3GL1 SH3GL3
SHMT1 SI SIAH2 ST3GAL1 ST3GAL2 PMEL SIM1 SLC1A1 SLC1A3 SLC2A2 SLC6A12 SLC7A1 SLC8A1 SLC12A2 SLC12A4 SLC19A1 SLC22A1 SLC22A2 SLIT1 SMO SNCB SNRPF SNTA1 SOD1 SOX3
SPAG4 SPTBN1 SQLE SRPK2 TRIM21 SSBP1 ITPRID2 SSTR5 SSX1 STAT4 ELOVL4 NEK4 STK3 SULT1A2 STYX SUPT5H ABCC8 SVIL VAMP2 SYT4 TACR2 TACC1 TAF4 SERPINA7 TBXAS1
ELOC TCN1 TCOF1 PPP1R11 CRIPTO3 TEAD1 TEAD4 TEF TF TFAP4 TGFBR3 TGM3 THBS3 THRA THRB TIA1 ICAM5 TLE3 TSPAN4 TMPO TNFAIP6 TNNC1 TNNI2 TOP1 TPD52L2
TPM2 TRAF3 TRAF5 HSP90B2P TRIO TRPC1 TRPC4 TTC4 TNFSF4 TNFRSF4 UBC UBA1 UBE2D3 UBE2L3 UBE2V2 UBE3A SUMO1 UPK1B UCP1 UCP2 SCGB1A1 UGDH UGT2B15 UGT2B17 UCK2
UPP1 UPK3A USP1 VBP1 VDAC1 VGF VLDLR BEST1 VRK1 VSNL1 WNT3 WNT6 WNT7B XPA XRCC2 ZAP70 ZIC2 CNBP ZNF23 ZNF143 PCGF2 ZBTB16 ZNF154 ZNF185 SLC30A4
LAPTM5 DAP3 PXDN LEPQTL1 SLBP ST8SIA4 BAG6 SLC39A7 PLA2G7 HRX FZD3 ARHGEF5 NR4A3 LHX3 MLLT10 NCOA4 PDHX FGF23 MFAP5 USP5 MLF2 AD5 CLLS2 TCL1A RBM10
UBL4A CDC45 H3C1 H3C4 H3C3 H3C6 H3C11 H3C8 H3C12 H3C10 H3C2 MAD1L1 PIP4K2B PLA2G10 SRPX BCAR3 ANXA9 SNHG3 SOAT2 CAVIN2 DYRK2 DOC2A KLF11 TEAD2 SMARCA5
CDC42BPA RAE1 PKP4 CNTNAP1 ENC1 ELP1 GAS7 DGKZ CYP4F2 CST7 YBX3 API5 PIR MADD LY6D UNC5C RNASET2 AOC3 TNKS EIF3B EIF3D EIF3F EIF3H SLC4A4 VAMP8
B4GALT3 B3GALNT1 ABCC3 CTNNAL1 ADAM19 ADAM21 TNFRSF14 RIOK3 DLK1 BANF1 FGF18 FGF17 LIN7A AKAP4 ASAP2 ALDH1A2 LDB1 PER3 SYNJ2 SGPL1 FUBP1 MTMR3 MTMR2 TIMELESS BCL10
PHOX2B MBD4 SKAP2 H3C7 WASL RPS6KA4 TRPA1 SELENBP1 MPZL1 CLIC3 CH25H TAAR5 PAPSS2 CLDN12 PKMYT1 SART1 USP8 P2RX6 ATG12 SLC28A1 MYOM2 IL33R HTR3B DDX21 HACD1
XPR1 DLGAP1 DLG5 PNMA1 NOG NUMBL AIMP1 STK17B STK17A COPB2 GPR55 SOCS6 TRIP4 RPL23 TGFBRAP1 HS6ST1 RECQL4 LPXN TMPRSS11D SNRNP40 ARHGAP29 FADS2 DDX23 HAND1 NCR1
MED27 FHL5 CHST3 MAPK8IP1 ONECUT2 CHST10 TBX4 SLC4A7 MYOT MAGED1 SCAMP1 BAG2 GMFG TP53I11 EI24 TP53I3 NRG2 CCL4L2 GTF2IRD1 PDIA4 NCOR1 RNF7 SH3PXD2A CTR9 ZNF516
IPO13 DEPDC5 VGLL4 GREB1 NUP93 BZW1 UBE3C EMC2 TRAM2 ESPL1 PPP6R2 BLTP2 USP6NL RAB11FIP3 DCAF1 CCP110 SLK STARD8 KMT2B LZTS3 RAPGEF5 TOMM20 SPOCK2 GIT2 NUP58
ARHGAP11A ARHGEF11 MELK FAM30A ZBTB24 C2CD5 MFAP3L RUSC2 FARP2 PPP1R26 TRIM66 DDX46 POM121 MRC2 SGSM2 AP5Z1 G3BP2 ARHGAP44 ATP2C2 SEC16A HELZ RBM8A OXSR1 MED12 NUP153
REC8 RCE1 DGCR2 CASP8AP2 ACOT8 PDCD6IP BCL2L10 BCL2L11 FRAT1 TROAP PARP3 RANBP9 DNAJB6 SMC4 IL18BP MUC12 PTPRU PDCD7 GPC6 PQBP1 EDIL3 HHLA1 ARPC4 RAD50 HIPK3
ACTR1B OPTN CLEC3A ADGRG2 MBNL2 ABI2 PLXNC1 SORBS3 TXNDC9 TSHZ1 DHRS2 TOPORS DDX39A OLIG2 ANGPTL7 RASGRP2 HNRNPR SPRY1 STAM2 IRX5 RAMP2 UBE4B RGS19 LILRB2 TRAIP
KATNB1 TCIRG1 AKR1A1 CNPY2 CLEC4M IRAG1 CCL26 ABCA8 HMGB1P5 KLF2 PIAS3 MYCNOS PGRMC2 LYPLA1 OLFM1 MAD2L2 CLEC10A TIMM44 SEC23A MIR9-1HG CREB3 CIB2 HYOU1 IPO7 ATG7
SLC19A2 DPYSL4 SIVA1 GNLY STAMBP TGOLN2 ARID3B IVNS1ABP MYL12A CAMKK2 KLF1 TNFSF13B FUT9 CCT8 USP39 CERS1 CAPN9 GIPC1 NEK6 NCKAP1 IQGAP2 HSPH1 NEU3 TUBGCP2 HCP5
FGL2 C1QL1 MRPS30 MALT1 DHRS4 BRD8 UTS2 PAPOLA FASTK SPIN1 PRDX3 CBX1 TOMM34 RAB32 KLK11 TMSB15A B4GAT1 NUDT21 OGFR CNMD RAPGEF4 TRIOBP RER1 ADAM29 CACFD1
ATE1 KRR1 CIT EMILIN1 FAF1 KIF3A ZWINT IL1RAPL1 KAT7 POPDC1 NUDT5 ADAMTS6 BAZ2A CELF3 FZD10 AKAP13 AKAP10 DUSP10 GALNT5 HPS5 PTGDR2 SLC6A14 HRH3 USP18 TREX1
LYPLA2 CD300A PARK7 VSIG4 FKBP9 ACOT7 PDAP1 U2AF2 CASC3 NID2 RRAS2 XRN2 CRIPTOP6 PUF60 RAB11FIP2 NLRP1 SLITRK3 MLXIP ANKRD6 CLSTN1 BTBD3 SACM1L CD93 KIFAP3 ATF6
RAB18 ELL2 KIN PAXIP1 NINL HMGXB3 STK38L WDTC1 ZNF609 SETD1B SPART NFASC CAMTA2 MPRIP STAB1 CYFIP1 ATG4B GSE1 ARL6IP1 RHOBTB2 SYNE2 ARHGEF9 KAZN ADGRL3 FBXW11
UBR2 ICOSLG SIN3B TUT4 SYNM UBR4 SRGAP2 SIK3 PIP5K1C COMMD3 ZFPM2 SLC44A1 ABCA6 HEY1 CBX7 HEY2 POFUT1 SLC39A14 CABIN1 SRRM2 ZNF281 NNT MMD PIK3R5 MAPK8IP2
RBFOX2 DNPEP GTPBP4 DDAH1 RIGI OPN3 CLEC5A CD2AP BACE1 RUSC1 PRND LDOC1 TMEFF2 PRKD3 PPIL2 DSTYK RASGRP3 RAB3GAP2 CIZ1 QPCT TAFA5 BACE2 HECTD1 ASF1A LETMD1
ABI3BP TMEM158 SOSTDC1 CLIC4 SAMHD1 NECTIN3 PNKD VIRMA UNC50 SNED1 LRIG1 GLCE SS18L1 PPP1R16B APPL1 RGS22 SENP3 FBXW2 DGCR5 TIAM2 FBXO2 FBXL4 FBXO5 FBXO4 CLDN17
MYCBP EHF HSPB8 LHX6 PTPN18 HEYL AGO1 RGS17 MYEOV CKAP2 GAGE12I RNU1-1 CHORDC1 GPR160 USP21 ATP2C1 ANKRD1 LYPD3 ST6GALNAC4 INPP5J INVS SNX5 NAAA SIGLEC8 VPS4A
GPR78 TNFRSF21 ERLEC1 TINAG SPINK4 DIMT1 CRCP ADAMDEC1 BMP10 ANGPTL3 P2RY10 UTP20 STK39 MAT2B SLCO4A1 NKIRAS2 TMEM14A MAGEH1 ASAP1-IT1 PHPT1 UBE2T LGALSL DROSHA CFAP20 CTNNA3
CLEC2D USP25 PARVB OLA1 CNOT7 STRN4 PSMC3IP GPSM2 EEF2K GPR132 NENF SERTAD1 SLC25A24 A1CF OBP2A LMCD1 BICRA ERO1A SPANXA1 SOX8 VSX1 NT5C CD209 EHD2 KLK14
CRNN G0S2 NOX3 IL21R DEF6 ARHGEF4 COPS7A DHH STMN3 FIS1 VPS36 DESI2 TXNDC12 POLR1D ADIPOR1 ABHD5 SH3GLB1 MECR RDH11 SAR1B ASB3 CHCHD2 JPT1 HAO2 HSPA14
NIN CPA4 GP6 IGF2-AS ABI3 KLF3 DNAJC27 BFAR BPIFA1 SPMAP2 TIMMDC1 ARMCX1 TLR8 GASK1B PLAC8 MS4A4A FZR1 TAOK3 UBR5 ANGPT4 AMOTL2 POLK SNX9 EVL HSD17B7
NCKIPSD ANAPC11 TRMO MTFP1 UFM1 CYRIB LARP7 AZIN1 PIAS4 METTL13 NSG2 KLF13 DHRS7 TMBIM4 MRPS23 ZFR TPPP3 EMCN ZNF44 MSRB1 CDK12 MAP3K20 MYOZ2 SIX4 GALNT7
SPA17 TPCN1 MBD3 BCO1 FXYD6 IL20RA FGFRL1 RAB24 PELO CPSF2 SLC37A1 YBEY FAM3B NANS TREM1 FBXW5 PLEKHA5 ADAMTSL4 EPB41L4A-DT APBB1IP ROBO4 DDIT4 GNL3L DDX49 UGT1A7
DDX56 FBXL19 PAF1 PARP14 TMEM106B CRLS1 MARCHF5 TMED9 SLC35F2 KLHDC4 MBTD1 CNNM2 DYM NXPE4 VPS13C ANKRD49 TENT5C SNRK CNTLN ANKHD1 NCAPG2 MKS1 CMTM6 SOHLH2 SARS2
OCIAD1 SDHAF2 ODAM SSH3 BANP HCFC1R1 GID8 LAMTOR1 MARCHF1 ANKRD40CL USP47 FKBP14 MOCOS EPN3 ARHGAP17 CDCA8 UBR7 MTPAP PNPO SHQ1 FAIM ATAD3A DPPA4 MOB1A SLC38A7
PACC1 YY1AP1 PSPC1 TMEM100 BRF2 STK32B IMPACT TMEM176A LRRC59 MCM10 GPRC5D BATF3 CDCA7L STAB2 UBE2Q1 VPS50 ASAP3 DOCK10 THUMPD1 AMBRA1 ZNF407 NLRP2 ZNF692 DDX27 MFN1
KDM4D NSUN5 ATF7IP HHAT PARVA OGDHL CDC50A RCOR3 TDP1 CSGALNACT1 CACNA2D3 ST6GALNAC1 DCAF6 PPP2R2D CISD1 LMO3 GPRC5C DEFB103B ZC4H2 APOM BARX1 PCDHGA9 PCDHB9 RNF17 SUSD2
ZNF253 CTNNBL1 GKN1 TRPV5 CTPS2 LINC00470 RAD18 FSTL5 KCMF1 BDH2 COXFA4L2 SH3GLB2 MAP3K7CL OTOR SEMA3G PAK6 LXN OLFML3 MFF OTUD7B PARP6 CEACAM19 FAM20C PRDM8 PSMG2
CDC42SE2 KIF15 CTNNBIP1 PDXP CPA6 CYSLTR2 PDSS2 LPAR5 CD177 APMAP PELI2 THAP11 SENP7 RHOJ SPC25 SCYL1 TMIGD3 BIRC6 PLEKHG5 PPM1H STRIP2 CNOT6 HEG1 XPO5 HACE1
DOCK6 CRAMP1 SYT13 SLAIN2 SHROOM3 STIM2 NHSL3 BEND3 RNF213 USP37 SFMBT2 RBAK CCAR2 RBPJP4 WFDC1 ENOPH1 RPRD1B JAM2 ARHGAP22 SCAF1 KMT2C SNX6 SIGIRR RXFP1 PBOV1
BRCA3 NYX ELAC2 ALX4 HEATR6 CHTF18 TNN CHP2 MCUR1 FKBPL CLSPN PRDM16 MYO1G PRSS22 MMP27 LHPP GAL3ST2 SMOC2 CRLF2 MOAP1 SLC39A8 IFIH1 DPEP2 POPDC3 SEMA4A
STRA6 RAB17 RHBDF1 NSD1 AZI2 HIF3A SIL1 MMP25 SUDS3 NDST4 CLEC7A SPANXC ANAPC1 TMPRSS3 COPS7B PDIA2 CCDC136 PARP12 P2RY12 YTHDC2 USP46 CENPH MRPL41 MRPL40 NDRG4
NBEAL1 RTN4R JMJD4 DLK2 CYP4F12 OTUB2 PRR14 CYREN AUNIP CUEDC2 NUP37 DSCC1 WDR77 CHAC1 RETREG2 DERL1 TTPAL BRCC3 MMEL1 NOX5 NKAP RNF128 ARHGAP10 NLRX1 STEAP4
ZNF322 RIOX1 CLIP4 ZNF668 TXNDC15 MICALL2 MYH14 FBXO31 MMRN2 METTL8 ZMYM1 TLCD3A CPSF7 CBLL1 ZC3H14 HDAC11 GGNBP2 CYBRD1 LINC00472 DENND2D ATAT1 SVEP1 ESRP2 DOCK5 CEBPA-DT
TUBA4B TRIM46 LRRC8E MYCT1 MUS81 FUZ ARMC9 RUNX1-IT1 NUBPL WDR26 CDK5RAP3 EPC1 ZKSCAN3 CXXC4 COASY NDFIP1 LIMD2 LNPK POLR1HASP EGFL8 ZBP1 CLPTM1L OR51E2 DCSTAMP ITFG1
SGPP1 SLC38A1 GDPD5 TRIM11 ACTL8 PDRG1 SNX27 CCNL2 PPP1R14C SPRY4 PITPNM3 ELOVL3 ABHD11 CDCA3 TMUB1 RASSF5 GUCD1 TEX101 DYNLRB2 ESPN YPEL3 ATG10 USP26 SETDB2 HMCN1
HDAC10 IMMP2L ARB2A BRIP1 OBSCN USP44 CEP78 ZNRF3 KAT8 RNASEH2C SETD3 MAF1 TMEM126A MRI1 FLYWCH1 TCHP RPAIN GINS4 ELOF1 PROK1 DOT1L MAP3K21 LCOR ZMAT1 MAK16
NT5C1A FNDC1 SPINK7 DSCR8 ACCS PPP1R9B MYO18B POFUT3 KMT5C ABHD14B RIOX2 PARP10 ARHGEF39 MASTL MEDAG MAEL TNS4 UBASH3B AJUBA FRMD5 MIR22HG SACK1A RERG ALG2 SLC45A3
STON2 DCLK3 DIXDC1 SCIN SIGLEC10 NAV2 ABCC10 SLC25A21 SYT8 UNC5A SAMD1 TMEM41A BMF GADD45GIP1 MCU AOC4P N4BP2L1 TBL1Y CARMIL3 PAGE5 PRMT9 SPOCD1 JPT2 SPSB3 ESAM
MSANTD3 DERL3 RNF185 DEPDC7 NEXN YTHDC1 CHRDL1 TIMD4 ZNF300 CCNQ TMEM88 BPIFB1 REEP6 B3GNT7 PKHD1L1 IGSF8 LEMD1 CGB5 HTRA3 CGB8 PPP1R14A LIMS3 MYL12B EGLN3 CAVIN3
CMTM7 IL17F TP53RK NACC1 AHNAK2 TMEM106A CYP2U1 LINC00313 MAL2 MYSM1 SCAND3 OSBPL7 ATG4A KCTD12 FBXO17 UHRF2 ARHGEF25 ZNF501 ALPK2 DIRC1 LRRC3B MIMS2 CMTM5 NIBAN1 AGAP2
DACH2 DCD SSX2IP ANTXR2 C10orf90 ZNF488 GSTO2 LARGE2 CYP2R1 LRRK2 TMEM52B SDR9C7 SP7 NEDD1 SPPL3 SOCS4 JDP2 PAQR4 USP43 CCDC43 SPNS2 ZSWIM7 CPT1C HSPB6 GJB4
OSCP1 NAXE ARHGEF19 DRAM2 CIMAP3 SNHG11 CIMIP1 CHMP4B ZNF280A SGSM1 NMS CRYBG3 DCBLD2 LRRC15 COL6A6 TMEM207 OCIAD2 ZNF300P1 ACOT12 TAAR1 PRSS58 CCDC26 UNC5D RALYL RNF183
DBH-AS1 ACTRT1 S100A16 CHODL ZBTB46 GCNT7 BRI3BP HT ROMO1 SIRPA LDLRAD3 OR51E1 MUC15 TTC36 E2F7 FBXL14 PRIMA1 MIPOL1 DRAIC SSTR5-AS1 KIF18B KCTD11 LINC00974 ILF3-DT LINC00662
DIRAS1 SLC60A1 ZDHHC8BP DNAJB7 CKAP2L LINC00342 UPP2 GPR155 DTX3L CMTM8 SHISA3 KLB IRX2 CCDC112 CNKSR3 RUNDC3B AMOTL1 SBDSP1 CDCA2 RDH10 ESCO2 PRUNE2 MOSPD2 DEUP1 ALDH1L2
GPR180 SYNE3 LGI4 ADGRF3 CHST13 SGMS2 MIER3 GLIS3 POFUT4 DNAJB1P1 NLRP6 RLS1 RILPL2 TMT1B SNAI3-AS1 NLRC3 TTC21A DAND5 CADM4 CYP4Z1 CRTC2 PIKFYVE RPL22L1 MUC20 TIGIT
RWDD4 TUBB CT83 TMEM31 HIPK1 DIPK2A UNC5B RTKN2 SPATA19 VWCE SKA1 OTUD1 JMJD1C ALKBH3 SKA3 ZUP1 GPC2 SRRM3 SACK1B RNASEH1 IL27 TMEM9 ZBTB38 CADM2 CERS6
MSRB3 CACNA1G-AS1 COPD FDCSP TIPRL CLCP1 MDGA1 HCA1 IFNL3 BCL9L IGSF9B SLC46A3 SNHG10 LINC00641 PGP LINC00324 LINC00908 ZSCAN1 MIR7-3HG RSPO1 EPHA10 LINC00319 STPG4 EPHA6 CCDC66
DPH3 CYP4V2 RGMB HCG22 LINC00996 NSMCE2 SACK1H FAM225A YIPF6 CELIAC2 ADGRE4P SNAI3 S100A7A ANO9 TMEM119 LINC01089 NANOS2 CLEC4G MAP3K20-AS1 LINC00299 APRG1 RSPO2 VSIG1 NANOS1 GOLGA6A
ZNF774 ACTBL2 ZFP57 GARIN1A NME9 SKA2 HCN1 IRF2BP2 PTCHD3 FAM111B KRT77 CCDC178 CA13 LINC-PINT CENPW C10orf143 TIPE3 CCL4L1 CLEC17A HES5 LINC01138 OGFRP1 DPP10-AS1 LRRC26 OR3A4P
TUSC8 DICER1-AS1 SOX9-AS1 LINC00668 LINC00997 GTF2IRD2P1 LDLRAD2 SPINK6 YY2 POTEG MIRLET7D MIR101-1 MIR101-2 MIR125B1 MIR129-1 MIR153-1 MIR219A2 MIR299 DEFB103A HCG18 LINC01555 DBX2 UNC13C PLIN5 BCL2L15
PIWIL3 LINC01191 POTEKP KRT19P3 MIR302B MIR302D MIR323A PALM2AKAP2 SUMO1P3 HCG11 TRIM72 RGMB-AS1 DUXAP8 SAMD12-AS1 HNP1 MIR488 MIR511 MIR432 MIR496 MIR498 MIR526B MIR518B MIR524 MIR520G MIR522
MIR499A MIR502 MIR507 MIR509-1 MBOAT4 HYCC1 SNORA21 NRON POTEM MIR205HG FLVCR1-DT NR2F2-AS1 PIK3CD-AS1 GAGE12G MIR9-2HG RPSAP11 TPTE2P1 LINC00273 GAS6-AS1 SCFV CASTOR1 ANXA8 PRB2 WASH6P AFDN-DT
SFTPA1 OCM MIR544A MIR487B HNRNPA1P10 SCARNA13 SNORA23 SNORA80E SNORA47 MSMP MIR551A MIR558 MIR570 MIR572 MIR586 MIR593 MIR602 MIR603 MIR619 MIR621 MIR624 MIR626 MIR627 MIR628 MIR634
MIR637 MIR642A MIR654 MIR658 SNHG4 LINC01433 CARMN USP17L24 USP17L25 POTEF USP17L26 USP17L27 USP17L28 USP17L29 USP17L30 SPANXB1 SPANXA2 UNC5B-AS1 STXBP5-AS1 SFTPA2 OC90 GAGE12C GAGE12B GAGE12E LOC730101
SNORD114-10 HAR1A HAR1B MIR767 MIR766 MIR802 HPP1 PWRN1 GAGE12F VTRNA2-1 MIR301B MIR935 MIR509-3 MIR937 MIR889 MIR190B MIR887 MIR760 MIR365A WWTR1-AS1 TNK2-AS1 VPS9D1-AS1 GATA6-AS1 MSTO2P LINC00462
TMC6 TSTD1 LINC00887 FOXO6 ACTA2-AS1 CALML3-AS1 GAGE12D KDM7A-DT KLLN PRINS MIR1224 MEF2B WASHC1 LINC00941 LOXL1-AS1 LINC00630 LIMS4 DEFB4B MIR1284 MIR1468 MIR1265 MIR1471 MIR1914 MIR1299 MIR1307
MIR1207 MIR1294 MIR1976 MIR1306 MIR1253 MIR1203 MIR1324 MIR1181 MIR1291 MIR1226 MIR1260A MIR1281 MIR1972-1 MIR1301 MIR1202 MIR1908 MIR1305 MIR1267 MIR548K MIR762 MIR2276 MIR514B MIR3120 MIR4288 MIR4295
MIR2861 MIR3200 MIR3127 MIR4326 MIR4284 MIR4324 MIR3173 MIR4286 MIR1260B MIR4262 MIR4282 MIR3650 MIR3619 MIR3658 MIR3664 MIR3648-1 MIR3923 PCAT19 LINC00578 LINC01094 ITGB2-AS1 LINC01541 APTR LINC01088 APELA
PELATON LINC01093 ID2-AS1 RNF32-DT GAS6-DT LINC01234 DDX11-AS1 MRPS30-DT LINC01354 LINC00665 TUNAR MELTF-AS1 LINC01210 MINCR EGFR-AS1 SOX21-AS1 RAB11B-AS1 LINC01606 GMDS-DT ARPC4-TTLL3 ERVK-2 MIR4731 MIR4787 MIR4633 MIR4641
MIR4465 MIR4756 MIR4496 MIR378G MIR4775 MIR4427 MIR4712 MIR4707 ERVK-12 ERVK-22 MIR2392 LINC00702 HIF1A-AS2 MIR5698 MIR5702 MIR5195 MIR5590 ERVK-11 ITIH4-AS1 OXCT1-AS1 DLEU7-AS1 STARD13-AS HOXA10-AS HOXC-AS3 HOXC13-AS
BANCR PTCSC3 COMETT PGR-AS1 LINC01939 PANDAR EZR-AS1 PRNCR1 LINC01617 LINC01111 SAMMSON LINC01793 LINC01186 NCK1-DT FOXCUT HMMR-AS1 DARS1-AS1 NALT1 LINC01537 ERLNC1 LINC01615 LNCNEF LOC101930370 PCAT14 PCBP2-OT1
AK6 MIR6126 MIR6838 MIR7702 MIR1199 MIR6515 MIR6716 MIR6875 ZFPM2-AS1 SIK1B LOC102724560 HAGLROS PAUPAR LINC01419 MIR9500 DLEU1-AS1 PACERR LINC02210-CRHR1 LINC02303 PERCC1 SKAP1-AS2 MYOSLID LOC106128905 LINC00976 MDC1-AS1
RN7SL263P LINC02465 MNS16A LOC112543491 SIRLNT MUC5B-AS1 ZEBTR MXLPO NR4A1AS

UMLS: C0027627
